PMC8709578-elife-69843-supp3.xlsx-ERα HSF1 E2 1H Vs Ctr-Nearest Ensembl HSF1
Homo sapiens, Enrichr library Rummagene transcription factors

Study: PMC8709578
Set type: gene sets mined from supplementary tables of open-access papers
Resource: https://rummagene.com/

Genes (129):
- ADAMTSL3 (ADAMTS like 3)
- ADCY9 (adenylate cyclase 9)
- AKAP1 (A-kinase anchoring protein 1)
- ALDOA (aldolase, fructose-bisphosphate A)
- AMZ1 (archaelysin family metallopeptidase 1)
- AOPEP (aminopeptidase O (putative))
- ARFGEF1 (ARF guanine nucleotide exchange factor 1)
- ASB13 (ankyrin repeat and SOCS box containing 13)
- AXIN1 (axin 1)
- B3GALNT1 (beta-1,3-N-acetylgalactosaminyltransferase 1 (Globoside blood group))
- CABLES1 (Cdk5 and Abl enzyme substrate 1)
- CACNG4 (calcium voltage-gated channel auxiliary subunit gamma 4)
- CAMTA1 (calmodulin binding transcription activator 1)
- CAP2 (cyclase associated actin cytoskeleton regulatory protein 2)
- CCDC138 (coiled-coil domain containing 138)
- CD47 (CD47 molecule)
- CDH1 (cadherin 1)
- CDH12 (cadherin 12)
- CDH18 (cadherin 18)
- CHSY1 (chondroitin sulfate synthase 1)
- COX6C (cytochrome c oxidase subunit 6C)
- CPB2 (carboxypeptidase B2)
- CTSD (cathepsin D)
- CUEDC1 (CUE domain containing 1)
- DNAJB6 (DnaJ heat shock protein family (Hsp40) member B6)
- DNPEP (aspartyl aminopeptidase)
- E2F6 (E2F transcription factor 6)
- E2F8 (E2F transcription factor 8)
- EEIG1 (estrogen-induced osteoclastogenesis regulator 1)
- ELF3 (E74 like ETS transcription factor 3)
- EPS15L1 (epidermal growth factor receptor pathway substrate 15 like 1)
- ESR1 (estrogen receptor 1)
- FAM174B (family with sequence similarity 174 member B)
- FBXW10 (F-box and WD repeat domain containing 10)
- FBXW10B (F-box and WD repeat domain containing 10B)
- FCN1 (ficolin 1)
- FCN2 (ficolin 2)
- FOSL2 (FOS like 2, AP-1 transcription factor subunit)
- FOXC1 (forkhead box C1)
- GATA4 (GATA binding protein 4)
- GCLC (glutamate-cysteine ligase catalytic subunit)
- GNA14 (G protein subunit alpha 14)
- GPR68 (G protein-coupled receptor 68)
- GREB1 (growth regulating estrogen receptor binding 1)
- GRHL2 (grainyhead like transcription factor 2)
- GSE1 (Gse1 coiled-coil protein)
- HES1 (hes family bHLH transcription factor 1)
- IGFBP4 (insulin like growth factor binding protein 4)
- IP6K3 (inositol hexakisphosphate kinase 3)
- JARID2 (jumonji and AT-rich interaction domain containing 2)
- KCTD6 (potassium channel tetramerization domain containing 6)
- KICS2 (KICSTOR subunit 2)
- KIF21A (kinesin family member 21A)
- LAMA3 (laminin subunit alpha 3)
- LMAN1L (lectin, mannose binding 1 like)
- LOXL1 (lysyl oxidase like 1)
- LYPD6 (LY6/PLAUR domain containing 6)
- LYZL1 (lysozyme like 1)
- LYZL2 (lysozyme like 2)
- MAF (MAF bZIP transcription factor)
- MAK (male germ cell associated kinase)
- MAP3K8 (mitogen-activated protein kinase kinase kinase 8)
- MAX (MYC associated transcriptional regulator X)
- MESP2 (mesoderm posterior bHLH transcription factor 2)
- MIDEAS (mitotic deacetylase associated SANT domain protein)
- MMP17 (matrix metallopeptidase 17)
- MPP7 (MAGUK p55 scaffold protein 7)
- MYOF (myoferlin)
- NAIF1 (nuclear apoptosis inducing factor 1)
- NANS (N-acetylneuraminate synthase)
- NAT9 (N-acetyltransferase 9)
- NHSL1 (NHS like 1)
- NOXRED1 (NADP dependent oxidoreductase domain containing 1)
- NR2F2 (nuclear receptor subfamily 2 group F member 2)
- NYAP2 (neuronal tyrosine-phosphorylated phosphoinositide-3-kinase adaptor 2)
- ODF1 (outer dense fiber of sperm tails 1)
- OPA3 (outer mitochondrial membrane lipid metabolism regulator OPA3)
- OR6B2 (olfactory receptor family 6 subfamily B member 2)
- OR6B3 (olfactory receptor family 6 subfamily B member 3)
- PAK4 (p21 (RAC1) activated kinase 4)
- PAPSS2 (3'-phosphoadenosine 5'-phosphosulfate synthase 2)
- PDPR (pyruvate dehydrogenase phosphatase regulatory subunit)
- PDXDC1 (pyridoxal dependent decarboxylase domain containing 1)
- PDXDC2P (pyridoxal dependent decarboxylase domain containing 2, pseudogene)
- PDZK1 (PDZ domain containing 1)
- PDZK1P1 (PDZ domain containing 1 pseudogene 1)
- PIP4K2A (phosphatidylinositol-5-phosphate 4-kinase type 2 alpha)
- PNPLA7 (patatin like domain 7, lysophospholipase)
- PRDM1 (PR/SET domain 1)
- PREX1 (phosphatidylinositol-3,4,5-trisphosphate dependent Rac exchange factor 1)
- PRKAG2 (protein kinase AMP-activated non-catalytic subunit gamma 2)
- PRKCE (protein kinase C epsilon)
- PRSS23 (serine protease 23)
- RAB15 (RAB15, member RAS oncogene family)
- SBNO2 (strawberry notch homolog 2)
- SEMA3C (semaphorin 3C)
- SIGLEC15 (sialic acid binding Ig like lectin 15)
- SLC39A8 (solute carrier family 39 member 8)
- SNTB1 (syntrophin beta 1)
- SPOPL (speckle type BTB/POZ protein like)
- SULT1A1 (sulfotransferase family 1A member 1)
- SULT1A2 (sulfotransferase family 1A member 2)
- SULT1A3 (sulfotransferase family 1A member 3)
- SULT1A4 (sulfotransferase family 1A member 4)
- SVIL (supervillin)
- SYT12 (synaptotagmin 12)
- TBKBP1 (TBK1 binding protein 1)
- TFAP2C (transcription factor AP-2 gamma)
- TFF1 (trefoil factor 1)
- TGFA (transforming growth factor alpha)
- TIAM1 (TIAM Rac1 associated GEF 1)
- TIMCC (TIM double twin CX3C motif chaperone)
- TIMM29 (translocase of inner mitochondrial membrane 29)
- TMEM120B (transmembrane protein 120B)
- TMIGD3 (transmembrane and immunoglobulin domain containing 3)
- TMPRSS4 (transmembrane serine protease 4)
- TNS3 (tensin 3)
- TOB1 (transducer of ERBB2, 1)
- TPD52L1 (TPD52 like 1)
- TRPS1 (transcriptional repressor GATA binding 1)
- TSEN2 (tRNA splicing endonuclease subunit 2)
- UPK3A (uroplakin 3A)
- VAMP3 (vesicle associated membrane protein 3)
- WDR93 (WD repeat domain 93)
- WWC1 (WW and C2 domain containing 1)
- XRCC3 (X-ray repair cross complementing 3)
- YBEY (ybeY metalloendoribonuclease)
- ZFHX3 (zinc finger homeobox 3)
- ZFP36L1 (ZFP36 like 1 zinc finger CCCH-type)
